# CTA-445C9.14

Organism: Homo sapiens
Source: miEAA, NPInter mature

microRNAs (7):
hsa-miR-10a-3p hsa-miR-106a-3p hsa-miR-185-3p hsa-miR-339-5p hsa-miR-486-3p hsa-miR-494-3p hsa-miR-543
